# abnormal fat-soluble vitamin level

Organism: Mus musculus
Source: Mouse Genome Informatics, Mammalian Phenotype annotations of single-gene genotypes

any anomaly in the concentration of any of the organic substances found in food that are necessary in trace amounts for normal metabolic function and which require the presence of lipids for assimilation in the body

Genes whose perturbation gives this phenotype (3):
- Cyp7a1 (cytochrome P450, family 7, subfamily a, polypeptide 1): Cyp7a1<tm1Rus>/Cyp7a1<tm1Rus> PMID:8663429
- Abca1 (ATP-binding cassette, sub-family A member 1): Abca1<tm1Jdm>/Abca1<tm1Jdm> PMID:10655069
- Vdr (vitamin D (1,25-dihydroxyvitamin D3) receptor): Vdr<tm1Ska>/Vdr<tm1Ska> PMID:11532865

Further genes annotated to more specific terms (34):
- Abca4 (ATP-binding cassette, sub-family A member 4)
- Abcb4 (ATP-binding cassette, sub-family B member 4)
- Adh7 (alcohol dehydrogenase 7 (class IV), mu or sigma polypeptide)
- Bco1 (beta-carotene oxygenase 1)
- Cldn16 (claudin 16)
- Cyp24a1 (cytochrome P450, family 24, subfamily a, polypeptide 1)
- Cyp27a1 (cytochrome P450, family 27, subfamily a, polypeptide 1)
- Cyp2r1 (cytochrome P450, family 2, subfamily r, polypeptide 1)
- Dgat1 (diacylglycerol O-acyltransferase 1)
- Dhrs3 (dehydrogenase/reductase 3)
- Fgf23 (fibroblast growth factor 23)
- Galnt3 (polypeptide N-acetylgalactosaminyltransferase 3)
- Gc (vitamin D binding protein)
- Kl (klotho)
- Lrat (lecithin-retinol acyltransferase (phosphatidylcholine-retinol-O-acyltransferase))
- Phex (phosphate regulating endopeptidase homolog, X-linked)
- Pitpna (phosphatidylinositol transfer protein, alpha)
- Pltp (phospholipid transfer protein)
- Rbp1 (retinol binding protein 1, cellular)
- Rbp2 (retinol binding protein 2, cellular)
- Rbp4 (retinol binding protein 4, plasma)
- Rbp7 (retinol binding protein 7, cellular)
- Rdh1 (retinol dehydrogenase 1 (all trans))
- Rho (rhodopsin)
- Sik3 (SIK family kinase 3)
- Slc34a1 (solute carrier family 34 (sodium phosphate), member 1)
- Slc34a2 (solute carrier family 34 (sodium phosphate), member 2)
- Slc34a3 (solute carrier family 34 (sodium phosphate), member 3)
- Snx10 (sorting nexin 10)
- Stra6 (stimulated by retinoic acid gene 6)
- Tcirg1 (T cell, immune regulator 1, ATPase, H+ transporting, lysosomal V0 protein A3)
- Trpv5 (transient receptor potential cation channel, subfamily V, member 5)
- Ttpa (tocopherol (alpha) transfer protein)
- Ttr (transthyretin)

Identifier: MP:0005401
Parent terms: is a abnormal vitamin level
Child terms with annotated genes: abnormal vitamin D level (17); abnormal vitamin E level (3); abnormal vitamin A level (15)
